# cortisol biosynthetic process

Organism: Canis lupus familiaris
Source: Gene Ontology annotations
Aspect: biological process
Evidence codes: IEA electronic annotation

The chemical reactions and pathways resulting in the formation of cortisol, the steroid hormone 11-beta-17,21-trihydroxypregn-4-ene-3,20-dione. Cortisol is synthesized from cholesterol in the adrenal gland and controls carbohydrate, fat and protein metabolism and has anti-inflammatory properties.

Genes annotated directly (1):
- CYP21A2 (cytochrome P450c21): involved in, IEA

Identifier: GO:0034651
Synonyms: cortisol biosynthesis; cortisol formation; cortisol synthesis
Parent terms: is a glucocorticoid biosynthetic process; is a primary alcohol biosynthetic process; is a cortisol metabolic process; is a ketone biosynthetic process; is a olefinic compound biosynthetic process; is a tertiary alcohol biosynthetic process
